# BRCA1-A complex

Organism: Danio rerio
Source: Gene Ontology annotations
Aspect: cellular component
Evidence codes: IBA biological aspect of ancestor; IEA electronic annotation; ISS sequence or structural similarity

A protein complex that contains the BRCA1-BARD1 heterodimer, RAP80/UIMC1, BRCC3/BRCC36, BRE/BRCC45, FAM175A/CCDC98/Abraxas and MERIT40/NBA1, and specifically recognizes and binds K63-linked polyubiquitin chains present on histone H2A and H2AX at DNA damage sites.

Genes annotated directly (5):
- abraxas1 (abraxas 1, BRCA1 A complex subunit): part of, ISS
- babam1 (BRISC and BRCA1 A complex member 1): part of, IEA; ISS; IBA
- babam2 (BRISC and BRCA1 A complex member 2): part of, IEA; ISS; IBA
- brcc3 (BRCA1/BRCA2-containing complex, subunit 3): part of, IEA; IBA
- uimc1 (ubiquitin interaction motif containing 1): part of, IEA; IBA

Identifier: GO:0070531
Parent terms: is a nuclear protein-containing complex
